# negative regulation of attachment of mitotic spindle microtubules to kinetochore

Organism: Nakaseomyces glabratus CBS 138
Source: Gene Ontology annotations
Aspect: biological process
Evidence codes: IEA electronic annotation

Any process that stops, prevents or reduces the frequency, rate or extent of attachment of spindle microtubules to kinetochore involved in mitotic sister chromatid segregation.

Genes annotated directly (1):
- CAGL0H07535g: acts upstream of or within, IEA

Identifier: GO:1902424
Synonyms: down regulation of attachment of spindle microtubules to kinetochore involved in mitosis; down regulation of attachment of spindle microtubules to kinetochore involved in mitotic sister chromatid segregation; down regulation of attachment of spindle microtubules to mitotic chromosome; down-regulation of attachment of spindle microtubules to kinetochore involved in mitosis; down-regulation of attachment of spindle microtubules to kinetochore involved in mitotic sister chromatid segregation; down-regulation of attachment of spindle microtubules to mitotic chromosome
Parent terms: is a negative regulation of attachment of spindle microtubules to kinetochore; is a regulation of attachment of mitotic spindle microtubules to kinetochore
Regulates: negatively regulates attachment of mitotic spindle microtubules to kinetochore
